# PPP2R1B

Organism: Homo sapiens
Source: miEAA, miRTarBase mature

microRNAs (48):
hsa-miR-3977 hsa-miR-4495 hsa-miR-380-3p hsa-miR-5192 hsa-miR-1-3p hsa-miR-147a hsa-miR-8068 hsa-miR-346 hsa-miR-124-3p hsa-miR-4306 hsa-miR-411-3p hsa-miR-664b-3p hsa-miR-4307 hsa-miR-185-5p hsa-miR-208a-5p hsa-miR-8082 hsa-miR-4711-3p hsa-miR-30d-5p hsa-miR-1250-3p hsa-miR-6818-5p hsa-miR-587 hsa-miR-579-3p hsa-miR-4288 hsa-miR-5579-3p hsa-miR-208b-5p
hsa-miR-206 hsa-miR-574-5p hsa-miR-613 hsa-miR-30c-5p hsa-miR-4756-3p hsa-miR-6867-5p hsa-miR-5010-3p hsa-miR-30a-5p hsa-miR-576-5p hsa-miR-379-3p hsa-miR-6505-5p hsa-miR-153-5p hsa-miR-7-5p hsa-miR-30b-5p hsa-miR-4263 hsa-miR-4534 hsa-miR-632 hsa-miR-16-5p hsa-miR-30e-5p hsa-miR-5696 hsa-miR-3134 hsa-miR-4644 hsa-miR-423-3p
